embryonal rhabdomyosarcoma
Xenopus tropicalis, Alliance of Genome Resources disease annotations

A rhabdomyosarcoma wherein the mesenchymally-derived malignant cells resemble the primitive developing skeletal muscle of the embryo; it occurs most often in the head and neck area or in the genital or urinary organs.

Identifier: DOID:3246
Parent terms: is a rhabdomyosarcoma; is a embryonal carcinoma
Evidence codes: IEA electronic annotation

Associated genes (2):
- dicer1 (dicer 1, ribonuclease III): implicated via orthology, IEA based on DICER1 (Hsa)
- slc67a1 (solute carrier family 67 member 1): implicated via orthology, IEA based on SLC67A1 (Hsa)
